# isocitrate metabolic process

Organism: Homo sapiens
Source: Gene Ontology annotations
Aspect: biological process
Evidence codes: IBA biological aspect of ancestor; IDA direct assay; IEA electronic annotation; ISS sequence or structural similarity; TAS traceable author statement

The chemical reactions and pathways involving isocitrate, the anion of isocitric acid, 1-hydroxy-1,2,3-propanetricarboxylic acid. Isocitrate is an important intermediate in the TCA cycle and the glycoxylate cycle.

Genes annotated directly (5):
- IDH3G (isocitrate dehydrogenase (NAD(+)) 3 non-catalytic subunit gamma): involved in, ISS; IBA
- IDH3A (isocitrate dehydrogenase (NAD(+)) 3 catalytic subunit alpha): involved in, IBA
- IDH2 (isocitrate dehydrogenase (NADP(+)) 2): involved in, IEA; ISS; IBA
- IDH1 (isocitrate dehydrogenase (NADP(+)) 1): involved in, IDA PMID:10521434; IDA PMID:19935646; IDA PMID:20171178; IEA; 1 more
- IDH3B (isocitrate dehydrogenase (NAD(+)) 3 non-catalytic subunit beta): involved in, TAS PMID:10601238; IBA

Identifier: GO:0006102
Synonyms: isocitrate metabolism
Parent terms: is a tricarboxylic acid metabolic process; is a secondary alcohol metabolic process
